Organism: Danio rerio
Source: Gene Ontology annotations
Aspect: biological process
Evidence codes: IBA biological aspect of ancestor; IEA electronic annotation; ISS sequence or structural similarity

Genes annotated directly (5):
- anapc10 (anaphase promoting complex subunit 10): involved in, IEA; IBA
- anapc15 (anaphase promoting complex subunit 15): involved in, ISS
- anapc4 (anaphase promoting complex subunit 4): involved in, IEA; IBA
- cdc26 (cell division cycle 26 homolog): involved in, IEA; ISS
- ube2s (ubiquitin-conjugating enzyme E2S): involved in, ISS; IEA

Genes annotated directly: involved in, IBA (6):
- fzr1b (fizzy and cell division cycle 20 related 1b)
- ecrg4a (ECRG4 augurin precursor a)
- anapc5 (anaphase promoting complex subunit 5)
- cdc20 (cell division cycle 20 homolog)
- anapc1 (anaphase promoting complex subunit 1)
- ecrg4b (ECRG4 augurin precursor b)

GO term: anaphase-promoting complex-dependent catabolic process
The chemical reactions and pathways resulting in the breakdown of a protein or peptide by hydrolysis of its peptide bonds, initiated by the covalent attachment of ubiquitin, with ubiquitin-protein ligation catalyzed by the anaphase-promoting complex, and mediated by the proteasome.
Identifier: GO:0031145
Synonyms: anaphase-promoting complex-dependent proteasomal ubiquitin-dependent protein breakdown; anaphase-promoting complex-dependent proteasomal ubiquitin-dependent protein catabolic process; anaphase-promoting complex-dependent proteasomal ubiquitin-dependent protein catabolism; anaphase-promoting complex-dependent proteasomal ubiquitin-dependent protein degradation; APC-dependent proteasomal ubiquitin-dependent protein catabolic process; APC-dependent proteasomal ubiquitin-dependent protein catabolism
Parent terms: is a proteasome-mediated ubiquitin-dependent protein catabolic process
